# autosomal recessive intellectual developmental disorder 56

Organism: Homo sapiens
Source: Rat Genome Database disease ontology annotations
Evidence codes: IAGP association of genotype and phenotype

An autosomal recessive intellectual developmental disorder that has material basis in homozygous mutation in the ZC3H14 gene on chromosome 14q31.

Genes annotated directly (1):
- ZC3H14 (zinc finger CCCH-type containing 14): IAGP from ClinVar; IAGP from OMIM; IAGP from ClinVar PMID:25741868; 1 more

Identifier: DOID:0081217
Synonyms: INTELLECTUAL DISABILITY, AUTOSOMAL RECESSIVE 56; Mental Retardation, Autosomal Recessive 56; MRT56; ZC3H14-RELATED CONDITION
Parent terms: is a autosomal recessive intellectual developmental disorder
